GO term: ubiquitin-modified histone reader activity
Organism: Homo sapiens
Source: Gene Ontology annotations
Aspect: molecular function
Evidence codes: IBA biological aspect of ancestor; IDA direct assay; IEA electronic annotation; ISS sequence or structural similarity; TAS traceable author statement
A histone reader that recognizes a histone bearing a ubiquinated lysine residue.
Identifier: GO:0061649
Synonyms: ubiquitin modification-dependent histone binding
Parent terms: is a ubiquitin-modified protein reader activity; is a histone reader activity

Genes annotated directly (9):
- BARD1 (BRCA1 associated RING domain 1): enables, TAS PMID:35351360
- BRCA1 (BRCA1 DNA repair associated): enables, TAS PMID:35351360
- CCDC38 (coiled-coil domain containing 38): enables, ISS
- DNAJC2 (DnaJ heat shock protein family (Hsp40) member C2): enables, IDA PMID:21179169
- JARID2 (jumonji and AT-rich interaction domain containing 2): enables, IEA
- RNF169 (ring finger protein 169): enables, IDA (part of double-strand break repair via homologous recombination; occurs in site of double-strand break; directly negatively regulates ubiquitin-modified histone reader activity) PMID:22492721
- TP53BP1 (tumor protein p53 binding protein 1): enables, IDA (occurs in site of double-strand break) PMID:22492721; IDA PMID:22492721; IDA PMID:23760478; IDA PMID:27153538; 1 more
- UIMC1 (ubiquitin interaction motif containing 1): enables, IDA (occurs in site of double-strand break) PMID:22492721; IBA
- USP15 (ubiquitin specific peptidase 15): enables, IDA PMID:24526689
